Stat3
Rattus norvegicus, miEAA, miRTarBase mature

microRNAs (3):
- rno-miR-17-5p
- rno-miR-98-5p
- rno-miR-124-3p
